Transcription factor: CUX1 (cut like homeobox 1)
Species: Homo sapiens
Database: ChEA3 tissue library, innate immunity
Content: genes co-expressed with the factor in samples of this tissue

Co-expressed genes (300):
CD4, SEMA4A, MLXIP, DNM2, GPSM3, TFE3, WAS, TSHZ3, KLF13, PDE4A, SUSD6, NDST2, GNA15, ZXDC, THEMIS2, IFNAR2, RELT, DOCK2, HRH2, FMNL1, AGER, FCAR, SLC43A2, DENND4B, GRK2,
MXD1, PID1, CRTC2, SMPDL3A, SETD1B, LRCH4, RIPOR1, TPCN1, GGA3, ZNF710, ATF6B, B4GALT1, CAMTA2, ATP2A3, NCKAP5L, LILRB1, TNFRSF1A, CTDSP1, TEPSIN, PIP4P1, STK11IP, CPAMD8, GMIP, MYO15B, PREX1,
ZNF384, PPP6R1, TJAP1, PIK3R5, HCLS1, AVPR2, ADAMDEC1, CSF1R, CLMN, ARHGAP27, TLDC2, GRK6, RAB5C, GAB2, MYO1F, ZNF319, RREB1, GNA12, GAB3, TRPM2, CCDC69, ETV6, MCTP1, RIN3, IKBKB,
CAPZB, ARHGAP4, LRRC25, CLASRP, APBB3, MAN2B1, BICRA, GNAI2, CD163, RASAL3, WDTC1, ZNF335, CYTH4, ZSWIM8, WDR37, SIRPA, TLR2, MAFB, RP13-104F24.1, CLK3, DNAJB12, NBPF9, MPEG1, RASGRP4, ST3GAL1,
DCAF15, TATDN2, TADA2B, SPI1, AC060834.2, TPP1, VAV1, SLC16A10, TMEM214, DGKZ, SKAP2, NFAM1, FBRS, ADGRE2, PNKD, PLEKHM1, NBPF19, EMILIN2, MET, LILRB2, ARRB2, CACNA2D4, SSH1, ZNF467, MBOAT7,
PRKACA, RP13-104F24.3, DAZAP2, PNPLA2, CTDSP2, NBPF10, CD300E, ARHGEF1, PLXND1, SIRPB2, ZNF746, BCL6, ZMIZ2, CLK2, EPB41L3, RGL4, SLC9A8, SCAMP4, TAF1C, DLEU7, SIK3, CD14, GAS7, CSGALNACT2, PPP1R12C,
TNK2, NUP62, MTF1, MLLT6, DSE, TEP1, CAPN15, MYPOP, PPP1R18, PILRA, CLEC4D, DOCK4, SIPA1, EVI2A, ZSWIM4, SIGLEC10, TXLNB, ANAPC2, EML3, RGL2, USB1, SERPINB8, E2F3, SPATC1, GLI4,
SGPL1, INO80E, RUNX1, PPP4R1L, HDAC4, ZEB2, SH2B3, DTX2P1, NAA60, LYN, CSF3R, SORL1, MAPKAPK2, ERN1, UBAP1, TBC1D30, MYO9B, ADAM28, SIGLEC9, WBP11, CAMKK2, TRAPPC14, CTDP1, YY1AP1, C3AR1,
PLAGL2, PI4KA, ARSG, DOK3, HCK, MARK2, PRR14, HIF1A, BIN2, SLC22A4, PHKA2, REXO1, GUCY1B2, KAT8, XYLT1, CORO7, TOM1, PLB1, DXO, WBP1L, R3HDM4, BTN2A1, JDP2, ANKRD13D, TMEM127,
ARAF, PARVG, ZBTB7B, LTBP2, PLXNB2, PTPRE, PIK3CD, ELL, BRPF1, RP11-504P24.3, ZNF646, NPHP4, MRTFA, IL10RB, MAML1, TNFRSF8, REPS2, PRMT2IP, C19orf47, USP4, PLD2, SEMA4B, RP11-574K11.31, RAB27A, PTPRJ,
ULK1, FOXP4, RNF44, PLP2, ADIPOR1, RP11-153M7.1, MAU2, IQSEC1, GASK1B, GPR84, ARHGEF10L, PHC2, RASA4CP, FCHSD1, TBC1D10B, HTR7, FBXO9, SLC11A1, VILL, LMTK1, SEPTIN9, TGFBI, PECAM1, PLEKHM1P1, RXRB,
SLC25A34, AP000347.2, CNPY3, SLC39A8, SLC25A37, ELK3, ACIN1, TGFBR2, PRPS1P2, EFCAB14, CANT1, CHPF2, TYK2, RNF167, PDE4DIP, NBEAL2, SPATA2, LRP1, SPMIP4, RHOG, RTEL1-TNFRSF6B, NT5C2, MERTK, YPEL2, NAMPT
